Organism: Homo sapiens
Source: Gene Ontology annotations
Aspect: biological process
Evidence codes: IDA direct assay; TAS traceable author statement

Genes annotated directly (6):
- IL21 (interleukin 21): involved in, IDA PMID:12244150
- IL15 (interleukin 15): involved in, IDA PMID:12244150
- IFNL4 (interferon lambda 4 (gene/pseudogene)): involved in, IDA PMID:23291588
- FER (FER tyrosine kinase): involved in, IDA PMID:19147545
- PTK6 (protein tyrosine kinase 6): involved in, IDA PMID:16568091; IDA PMID:17997837
- JAK3 (Janus kinase 3): involved in, TAS PMID:19290934

GO term: tyrosine phosphorylation of STAT protein
The process of introducing a phosphate group to a tyrosine residue of a STAT (Signal Transducer and Activator of Transcription) protein.
Identifier: GO:0007260
Parent terms: is a peptidyl-tyrosine phosphorylation; part of cell surface receptor signaling pathway via JAK-STAT
